Organism: Homo sapiens
Source: DGIdb

Targets (8):
- AHR (aryl hydrocarbon receptor): TTD
- FGFR1 (fibroblast growth factor receptor 1): TTD
- KDR (kinase insert domain receptor): TTD
- KIT (KIT proto-oncogene, receptor tyrosine kinase): TTD
- MPL (MPL proto-oncogene, thrombopoietin receptor): agonist; ChEMBL, GuideToPharmacology, TEND, TTD, TdgClinicalTrial
- PDGFRA (platelet derived growth factor receptor alpha): TTD
- PDGFRB (platelet derived growth factor receptor beta): TTD
- RET (ret proto-oncogene): TTD

Compound: ROMIPLOSTIM
